# cytosolic calcium signaling involved in initiation of cell movement in glial-mediated radial cell migration (GO:0021808)

Organism: Mus musculus
Source: miEAA, GO Annotations indirect mature

microRNAs (2):
mmu-miR-15a-5p mmu-miR-297a-5p
